Set: abnormal mesangial matrix morphology
Species: Mus musculus (genes given as human orthologs)
Database: Harmonizome dataset MPO Gene-Phenotype Associations
Description: any structural anomaly of the extracellular matrix secreted by intraglomerular mesangial cells (Mammalian Phenotype Ontology, MP_0011338)
Link: http://www.informatics.jax.org/searches/Phat.cgi?id=MP:0011338
Set type: phenotype
Association: gene-phenotype associations from phenotyping studies of knockout mice
Measurement: association by various assays depending on phenotype

Genes (38):
SYK NPHS2 HPRT1 GNE PIK3C2A MIR192 CD151 FAS AGT KIRREL1 LEP COL4A4 NPHS1 SCTR CD2AP BCL2L11 CLU LCAT BCL2 ITGA1 PDGFB CEBPB SMAD3 WT1 VEGFA
APOE MYO1E MPV17 WAS AGER ASIP ESR1 INS LEPR COL18A1 CFH NOS3 COL4A3
